Gene list: Lymphoblastoid BTO:0000773 X126.126 HM9.GM12878
Species: Homo sapiens
Database: Enrichr library ProteomicsDB 2020
Set type: proteins with high abundance in a cell line or tissue by mass spectrometry
Resource: https://www.proteomicsdb.org/

Genes (255):
ACOT1, ADAT1, ADPRH, ADRM1, AGK, AHDC1, AK4, AP1M1, APC, API5, APOL2, ARHGAP39, ARHGEF7, ARPC5, ARPP19, ATP5F1C, ATP5IF1, ATP5PF, AURKAIP1, BARD1, BBC3, BCOR, BDH2, BOLA3, BST2,
BTK, BZW1, C1orf167, CAB39, CACNG6, CADM3, CAMK2D, CASC3, CASZ1, CBFA2T2, CCDC167, CDK3, CEP350, CHCHD2, CHMP1A, CHMP4B, CIB1, CIBAR2, CISD2, CNDP2, CNPY3, CNTRL, COPA, COX17, COX5B,
CSPP1, CTSH, CUL1, CYP51A1, DAP, DARS1, DDB1, DDB2, DECR1, DENR, DHCR7, DHX15, DNAJC19, DTD1, DYNLL2, EBI3, EEF1E1, EIF3E, EIF3L, ENSA, EPC1, ETS1, ETV2, EVI5, FAAP100,
FARS2, FARSB, FBXO11, FCER1G, FDX1, FTL, GABARAPL2, GATM, GCDH, GM2A, GMFB, GPATCH4, GPR183, GPSM3, GSS, GTF2IRD1, GYG1, H2BC26, HADHA, HADHB, HCFC1, HLA-DPA1, HLA-DQA1, HLA-DQB1, HLA-DRB5,
HMOX2, HSD17B7, HSPG2, IDH3A, IDH3B, IFI35, IFIT3, IFRD1, IGHM, IGHV3-20, IGLL5, IRF2BPL, IRF4, ISCU, ISG15, ITGB5, ITGB8, KDM6A, LAP3, LARP6, LATS1, LILRB1, LIMD2, LMTK2, LSM7,
LYST, M6PR, MAD2L1, MANSC1, MAP2K1, MBD2, MDH1, METTL5, MGMT, MOB3A, MRI1, MRPS22, MRPS33, MS4A1, MT-ND4, MTHFD2L, NDEL1, NDUFA3, NDUFV2, NFKB2, NHP2, NOC2L, NOP56, OAS3, OPA3,
OTUD6B, OXCT1, P4HA1, PAIP2, PDCD4, PDCD5, PDCD6IP, PDCL3, PDHB, PEA15, PFDN6, PGM1, PHF12, PHF21A, PHF5A, PITPNB, PLEKHF1, PLEKHF2, PLXNA2, POLI, POLR2F, POLR2L, PPP1R2, PPP1R7, PRKCD,
PSMA3, PSMC5, PSMG2, PTPRCAP, PTTG1IP, PUF60, PYCR2, RAB11B, RAB11FIP1, RAB33A, RAB8A, RAB8B, RALY, RBM8A, RECQL, REST, RGL2, RMDN3, ROS1, RPL24, RPL36AL, RRM1, RTCB, RTN1, SARNP,
SCAMP4, SCARB1, SDHAF2, SEC11C, SENP6, SHOC2, SIK2, SLAMF6, SLC25A26, SLC2A6, SNRPA, SNRPB2, SNUPN, SNX14, SPN, SREBF2, SRP14, SSR1, STARD13, STX4, SUCLG2, TBX3, TCF3, TCL1A, TCOF1,
TFAM, TIMM8B, TK1, TNRC18, TNRC6C, TOMM20, TOMM70, TP53RK, TPCN1, TPK1, TRERF1, TTC21B, TTN, UBE2D2, UBE2E1, UBE2V2, UBXN1, UFC1, UFM1, UQCR10, UQCRC2, URM1, USP10, USP40, XTBD1,
YARS1, ZBTB2, ZMAT2, ZNF438, ZNF788P
